negative regulation of non-canonical inflammasome complex assembly
Canis lupus familiaris, Gene Ontology annotations

Any process that stops, prevents or reduces the frequency, rate or extent of non-canonical inflammasome complex assembly.

Identifier: GO:0160076
Parent terms: is a negative regulation of protein-containing complex assembly; part of negative regulation of inflammasome-mediated signaling pathway
Regulates: negatively regulates non-canonical inflammasome complex assembly
Aspect: biological process
Evidence codes: IEA electronic annotation

Genes annotated directly (1):
- OGT (O-linked N-acetylglucosamine (GlcNAc) transferase): involved in, IEA
